microRNA set: SEC13
Species: Homo sapiens
Database: miEAA, NPInter mature

microRNAs (11):
hsa-miR-129-2-3p, hsa-miR-129-5p, hsa-miR-331-3p, hsa-miR-34a-3p, hsa-miR-34c-5p, hsa-miR-370-3p, hsa-miR-449a, hsa-miR-449b-3p, hsa-miR-505-3p, hsa-miR-652-3p, hsa-miR-6893-3p
